Organism: Arabidopsis thaliana
Source: Gene Ontology annotations
Aspect: biological process
Evidence codes: IBA biological aspect of ancestor; IDA direct assay; IEA electronic annotation; IMP mutant phenotype; IPI physical interaction

Genes annotated directly (16):
- AT1G09060 (JmjC domain protein JMJ24): involved in, IDA (has input CMT3) PMID:26798133
- AT1G23390 (Kelch repeat-containing F-box family protein): acts upstream of or within, IMP PMID:28446542 | involved in, IBA
- AT1G74770 (zinc ion binding protein): acts upstream of or within, IDA PMID:31413196; IMP PMID:31413196
- AT2G47970 (Nuclear pore localization protein NPL4): involved in, IBA; IEA
- AT4G22820 (A20/AN1-like zinc finger family protein): acts upstream of or within, IDA PMID:28039858 | involved in, IBA
- AT4G30940 (BTB/POZ domain with WD40/YVTN repeat-like protein): involved in, IDA PMID:38213026
- ATUBC2-1 (Ubiquitin-conjugating enzyme family protein): involved in, IDA PMID:38213026
- CUL3 (cullin 3): involved in, IDA PMID:38213026; IBA
- ETO1 (tetratricopeptide repeat (TPR)-containing protein): acts upstream of or within, IPI with ACS5 PMID:15118728
- MBR1 (RING/U-box superfamily protein): involved in, IDA PMID:22992513
- MBR2 (RING/U-box superfamily protein): involved in, IDA PMID:22992513
- NPL41 (NPL4-like protein 1): involved in, IBA; IEA
- RING (SBP (S-ribonuclease binding protein) family protein): involved in, IDA PMID:39337952; IEA
- RPN10 (regulatory particle non-ATPase 10): acts upstream of or within, IMP PMID:17971041 | involved in, IBA
- RPN12a (regulatory particle non-ATPase 12A): acts upstream of or within, IMP PMID:17971041 | involved in, IBA
- RPT2a (regulatory particle AAA-ATPase 2A): acts upstream of or within, IMP PMID:17971041 | involved in, IBA

Genes annotated directly: involved in, IBA (121):
- RPN1A (26S proteasome regulatory subunit S2 1A)
- Hrd1B (RING/U-box superfamily protein)
- AT3G54130 (Josephin family protein)
- AT3G56580 (RING/U-box superfamily protein)
- AT4G24820 (26S proteasome regulatory subunit Rpn7)
- CER9 (RING/U-box superfamily protein)
- AT2G32730 (26S proteasome regulatory complex, non-ATPase subcomplex, Rpn2/Psmd1 subunit)
- AT4G14245 (structural constituent of ribosome protein)
- CUL3B (cullin 3B)
- AT1G11110 (LisH and RanBPM domains containing protein)
- AT3G15740 (RING/U-box superfamily protein)
- CUL2 (cullin 2)
- CUL1 (cullin 1)
- AT4G12210 (RING/U-box superfamily protein)
- AT5G23540 (Mov34/MPN/PAD-1 family protein)
- AT1G18760 (Zinc finger, C3HC4 type (RING finger) family protein)
- AT1G45000 (AAA-type ATPase family protein)
- PBB2 (20S proteasome beta subunit PBB2)
- RPT3 (regulatory particle triple-A ATPase 3)
- RHC1A (RING-H2 finger C1A)
- RPT4A (regulatory particle triple-A ATPase 4A)
- RPT1A (regulatory particle triple-A 1A)
- AT3G13228 (RING/U-box superfamily protein)
- AT1G43140 (Cullin family protein)
- PAB1
- PAG1 (20S proteasome alpha subunit G1)
- AT4G04180 (P-loop containing nucleoside triphosphate hydrolases superfamily protein)
- AT2G29840 (RING/U-box superfamily protein)
- AT3G19950 (RING/U-box superfamily protein)
- AT7SL-1 (7SL RNA1)
- MEE34 (Mov34/MPN/PAD-1 family protein)
- AT4G05350 (RING/U-box superfamily protein)
- RDUF2 (zinc finger (C3HC4-type RING finger) family protein)
- KAK (HECT ubiquitin protein ligase family protein KAK)
- PAD2 (proteasome alpha subunit D2)
- SGR9 (RING/U-box superfamily protein)
- AT4G12190 (RING/U-box superfamily protein)
- UBC2 (ubiquiting-conjugating enzyme 2)
- AT1G12440 (A20/AN1-like zinc finger family protein)
- AT3G14970 (RING/U-box superfamily protein)
- RPN12b (regulatory particle non-ATPase 12B)
- RPN1B (26S proteasome regulatory subunit S2 1B)
- PAC1 (20S proteasome alpha subunit C1)
- AT1G68180 (RING/U-box superfamily protein)
- PBF1 (N-terminal nucleophile aminohydrolases (Ntn hydrolases) superfamily protein)
- RHC2A (RING-H2 finger C2A)
- PAD1 (20S proteasome alpha subunit PAD1)
- SAP7 (A20/AN1-like zinc finger family protein)
- AT3G26750 (HECT-like ubiquitin-conjugating enzyme (E2)-binding protein)
- EVE1 (ubiquitin family protein)
- AT1G26800 (RING/U-box superfamily protein)
- AT1G14200 (RING/U-box superfamily protein)
- AT4G14250 (structural constituent of ribosome protein)
- AT1G61150 (LisH and RanBPM domains containing protein)
- PAF2 (20S proteasome alpha subunit F2)
- AT4G08455 (BTB/POZ domain-containing protein)
- AT1G53780 (26S proteasome regulatory complex ATPase)
- AT3G18860 (transducin family protein / WD-40 repeat family protein)
- RPT5B (26S proteasome AAA-ATPase subunit RPT5B)
- AT4G03360 (Ubiquitin family protein)
- AT5G20000 (AAA-type ATPase family protein)
- AT1G60360 (RING/U-box superfamily protein)
- UBC3 (ubiquitin-conjugating enzyme 3)
- RPN8A (RP non-ATPase subunit 8A)
- Hrd1A (RING/U-box superfamily protein)
- CHIP (carboxyl terminus of HSC70-interacting protein)
- RPT6A (regulatory particle triple-A ATPase 6A)
- AT4G03370 (Ubiquitin family protein)
- PBA1 (N-terminal nucleophile aminohydrolases (Ntn hydrolases) superfamily protein)
- RPT2b (AAA-type ATPase family protein)
- RDUF1 (zinc finger (C3HC4-type RING finger) family protein)
- AT4G05240 (Ubiquitin-like superfamily protein)
- RanBPM (SPla/RYanodine receptor (SPRY) domain-containing protein)
- PBD1 (20S proteasome beta subunit D1)
- AT1G59550 (UBX domain-containing protein)
- COP1 (Transducin/WD40 repeat-like superfamily protein)
- AT3G26340 (N-terminal nucleophile aminohydrolases (Ntn hydrolases) superfamily protein)
- UBC1 (ubiquitin carrier protein 1)
- CUL4 (cullin4)
- AT4G09300 (LisH and RanBPM domains containing protein)
- AT5G66810 (Ran-binding protein in the microtubule-organising centre protein)
- AtCDC48B (ATPase, AAA-type, CDC48 protein)
- PUX3 (UBA/UBX domain protein)
- RPT5A (regulatory particle triple-A ATPase 5A)
- PBG1 (20S proteasome beta subunit G1)
- emb1974 (NHL domain-containing protein)
- AT4G05250 (Ubiquitin-like superfamily protein)
- AT4G32670 (RING/FYVE/PHD zinc finger superfamily protein)
- AT4G05260 (Ubiquitin-like superfamily protein)
- AT3G13430 (RING/U-box superfamily protein)
- PBD2 (20S proteasome beta subunit D2)
- ATCRT1 (RING/U-box superfamily protein)
- AT1G18780 (RING/U-box superfamily protein)
- AT1G04810 (26S proteasome regulatory complex, non-ATPase subcomplex, Rpn2/Psmd1 subunit)
- PAA1
- PBB1 (N-terminal nucleophile aminohydrolases (Ntn hydrolases) superfamily protein)
- AT1G14570 (UBX domain-containing protein)
- AT2G32350 (Ubiquitin-like superfamily protein)
- PRT1 (proteolysis 1)
- AT1G19750 (Transducin/WD40 repeat-like superfamily protein)
- AT3G21660 (UBX domain-containing protein)
- AtCDC48C (ATPase, AAA-type, CDC48 protein)
- AT4G05310 (Ubiquitin-like superfamily protein)
- PUX4 (plant UBX domain containing protein 4)
- UPL4 (ubiquitin-protein ligase 4)
- AT2G03000 (RING/U-box superfamily protein)
- AT4G15165 (N-terminal nucleophile aminohydrolases (Ntn hydrolases) superfamily protein)
- AT4G05230 (Ubiquitin-like superfamily protein)
- AT5G15820 (RING/U-box superfamily protein)
- AT4G28370 (RING/U-box superfamily protein)
- CDC48 (cell division cycle 48)
- PAA2
- AT4G12150 (RING/U-box superfamily protein)
- ATCSA-1 (Transducin/WD40 repeat-like superfamily protein)
- AT1G21960 (RING/U-box superfamily protein)
- AT1G18770 (RING/U-box superfamily protein)
- AT1G79210 (N-terminal nucleophile aminohydrolases (Ntn hydrolases) superfamily protein)
- PBE1 (20S proteasome beta subunit E1)
- AT2G20650 (RING/U-box superfamily protein)
- PUX5 (serine/threonine protein phosphatase 2A 55 kDa regulatory subunit B prime gamma)
- PAF1 (proteasome alpha subunit F1)

Genes annotated directly: involved in, IEA; IBA (12):
RAD23B, RAD23C, AT2G22690, RAD23D, PBC1, PAE1, PBC2, RAD23A, AT4G37880, PAE2, AT3G55070, AT5G09630

Genes annotated directly: involved in, IEA (11):
AT1G48530, AT3G47020, AT3G53970, AT4G38930, AT5G16090, BRG1, BRG2, BRG3, UBP6, UBP7, UFD1

Shown not to apply (3):
- UBC17 (ubiquitin-conjugating enzyme 17): involved in, IBA
- UBC18 (ubiquitin-conjugating enzyme 18): involved in, IBA
- UBC16 (ubiquitin-conjugating enzyme 16): involved in, IBA

Further genes annotated to more specific terms (108):
- AT4G15475 (F-box/RNI-like superfamily protein)
- AT2G06040 (F-box/LRR protein)
- AT5G40470 (RNI-like superfamily protein)
- SK16 (SKP1-like 16)
- SKP1 (S phase kinase-associated protein 1)
- AT5G63520 (F-box/LRR protein)
- AT4G02735 (F-box SKIP17-like protein)
- PRT6 (proteolysis 6)
- VFB1 (VIER F-box protein 1)
- AT3G47610 (transcription regulator/ zinc ion binding protein)
- APC10 (anaphase promoting complex 10)
- FBL17 (RNI-like superfamily protein)
- AT4G02760 (RNI-like superfamily protein)
- SK20 (SKP1-like 20)
- CDC20.5 (cell division cycle 20.2, cofactor of APC complex-like protein)
- SK4 (SKP1-like 4)
- AT1G80570 (RNI-like superfamily protein)
- AT5G01720 (RNI-like superfamily protein)
- APC8 (anaphase-promoting complex subunit 8)
- AT4G30640 (RNI-like superfamily protein)
- AT1G49990 (F-box family protein)
- AFB2 (auxin signaling F-box 2)
- AT5G51380 (RNI-like superfamily protein)
- CDC27a (Tetratricopeptide repeat (TPR)-like superfamily protein)
- SKIP1 (SKP1 interacting partner 1)
- AT3G28223 (F-box family protein)
- AT1G12855 (F-box family protein)
- AT5G15710 (Galactose oxidase/kelch repeat superfamily protein)
- AT5G21900 (RNI-like superfamily protein)
- CDC20.2 (Transducin family protein / WD-40 repeat family protein)
- AT3G58530 (RNI-like superfamily protein)
- FBP7 (F-box protein 7)
- MAX2 (RNI-like superfamily protein)
- AT2G36370 (ubiquitin-protein ligase)
- SK3 (SKP1-like 3)
- AT5G19970 (GRAS family transcription factor family protein)
- AT1G55590 (RNI-like superfamily protein)
- emb1441 (zinc knuckle (CCHC-type) family protein)
- AT4G15563 (F-box-like protein)
- AT1G55660 (FBD, F-box and Leucine Rich Repeat domains containing protein)
- AT4G02740 (F-box/RNI-like superfamily protein)
- SK18 (E3 ubiquitin ligase SCF complex subunit SKP1/ASK1 family protein)
- AT3G07550 (RNI-like superfamily protein)
- SLY1 (F-box family protein)
- AT1G06590 (anaphase-promoting complex subunit)
- SK7 (SKP1-like 7)
- DEG7 (DegP protease 7)
- AT5G07670 (RNI-like superfamily protein)
- AT3G28280 (F-box/associated interaction domain protein)
- AT5G43190 (Galactose oxidase/kelch repeat superfamily protein)
- ZTL (Galactose oxidase/kelch repeat superfamily protein)
- TIR1 (F-box/RNI-like superfamily protein)
- SK12 (SKP1-like 12)
- SK13
- CDC20.4 (Transducin family protein / WD-40 repeat family protein)
- AT2G17020 (F-box/RNI-like superfamily protein)
- AT4G02733 (F-box family protein)
- AT3G28330 (F-box family protein-like protein)
- SK10 (SKP1-like 10)
- AT5G58410 (HEAT/U-box domain-containing protein)
- EBF2 (EIN3-binding F box protein 2)
- AT5G42190 (E3 ubiquitin ligase SCF complex subunit SKP1/ASK1 family protein)
- AT5G27945 (Transducin/WD40 repeat-like superfamily protein)
- SK8 (SKP1-like 8)
- BAG1 (BCL-2-associated athanogene 1)
- AT5G51370 (RNI-like superfamily protein)
- BIG (auxin transport protein (BIG))
- CCS52A2 (cell cycle switch protein 52 A2)
- AT5G26640 (anaphase-promoting complex subunit 11 RING-H2 finger protein)
- FBW2 (F-BOX WITH WD-40 2)
- COI1 (RNI-like superfamily protein)
- SK15 (SKP1-like 15)
- AFB5 (auxin F-box protein 5)
- AT1G80630 (RNI-like superfamily protein)
- AFB3 (auxin signaling F-box 3)
- FZR2 (FIZZY-related 2)
- UFO (F-box family protein)
- SKP2A (F-box/RNI-like superfamily protein)
- APC11 (anaphase-promoting complex/cyclosome 11)
- MEO (E3 ubiquitin ligase SCF complex subunit SKP1/ASK1 family protein)
- AT3G26730 (RING/U-box superfamily protein)
- UBC20 (ubiquitin-conjugating enzyme 20)
- SK19 (SKP1-like 19)
- SKP2B (RNI-like superfamily protein)
- AFB4 (RNI-like superfamily protein)
- AT3G24760 (Galactose oxidase/kelch repeat superfamily protein)
- AT5G67140 (F-box/RNI-like superfamily protein)
- HBT (CDC27 family protein)
- SKIP2 (SKP1/ASK1-interacting protein 2)
- APC6 (anaphase promoting complex 6)
- CDC20.1 (Transducin family protein / WD-40 repeat family protein)
- SK21 (SKP1-like 21)
- AT4G33160 (F-box family protein)
- SK11 (SKP1-like 11)
- SK5 (SKP1-like 5)
- VFB3 (VIER F-box protein 3)
- CDC20.3 (cell division cycle 20.2, cofactor of APC complex-like protein)
- APC4 (Transducin/WD40 repeat-like superfamily protein)
- AT5G04010 (F-box family protein)
- SK14 (SKP1-like 14)
- SK9 (SKP1-like 9)
- EMB2771 (E3 ubiquitin ligase)
- EBF1 (EIN3-binding F box protein 1)
- FZR3 (FIZZY-related 3)
- GRH1 (GRR1-like protein 1)
- VFB2 (VIER F-box protein 2)
- UBC19 (ubiquitin-conjugating enzyme19)
- AT3G23950 (F-box family protein)

GO term: proteasome-mediated ubiquitin-dependent protein catabolic process
The chemical reactions and pathways resulting in the breakdown of a protein or peptide by hydrolysis of its peptide bonds, initiated by the covalent attachment of ubiquitin, and mediated by the proteasome.
Identifier: GO:0043161
Synonyms: proteasomal pathway; proteasomal ubiquitin-dependent protein breakdown; proteasomal ubiquitin-dependent protein catabolic process; proteasomal ubiquitin-dependent protein catabolism; proteasomal ubiquitin-dependent protein degradation
Parent terms: is a ubiquitin-dependent protein catabolic process; is a proteasomal protein catabolic process
Child terms with annotated genes: anaphase-promoting complex-dependent catabolic process (21); SCF-dependent proteasomal ubiquitin-dependent protein catabolic process (79); ubiquitin-dependent protein catabolic process via the N-end rule pathway (3); cytoplasm protein quality control by the ubiquitin-proteasome system (2); stress-induced homeostatically regulated protein degradation pathway (1); ribosome-associated ubiquitin-dependent protein catabolic process (4)
